regulation of cell maturation
Gallus gallus, Gene Ontology annotations

Any process that modulates the frequency, rate or extent of cell maturation.

Identifier: GO:1903429
Parent terms: is a regulation of cell development
Regulates: regulates cell maturation
Child terms with annotated genes: regulation of neuron maturation (3); regulation of oocyte maturation (3); regulation of sperm capacitation (1); negative regulation of cell maturation (2); positive regulation of cell maturation (3)
Aspect: biological process
Evidence codes: IEA electronic annotation

Genes annotated directly (1):
- KIF14 (kinesin family member 14): involved in, IEA

Further genes annotated to more specific terms (7):
- BNC1 (basonuclin 1)
- EDNRB (endothelin receptor type B)
- LRRK2 (leucine rich repeat kinase 2)
- MAP3K13 (mitogen-activated protein kinase kinase kinase 13)
- SIRT2 (sirtuin 2)
- TCP11 (t-complex 11)
- WEE2 (WEE2 oocyte meiosis inhibiting kinase)
